NONMMUG035094
Mus musculus, miEAA, NPInter mature

microRNAs (4):
mmu-miR-409-3p, mmu-miR-153-3p, mmu-miR-7a-5p, mmu-miR-758-3p
